Organism: Mus musculus
Source: Alliance of Genome Resources disease annotations
Evidence codes: IEA electronic annotation; TAS traceable author statement

Associated genes (2):
- Opa1 (OPA1, mitochondrial dynamin like GTPase): implicated, TAS (Opa1<tm1.1Csln>) PMID:41706861 | implicated via orthology, IEA based on OPA1 (Hsa); IEA based on MGM1 (Sce), OPA1 (Hsa), Opa1 (Dme)
- Wfs1 (wolframin ER transmembrane glycoprotein): implicated via orthology, IEA based on WFS1 (Hsa)

Disease: optic atrophy 1
An optic atrophy characterized by early childhood onset of visual impairment, temporal optic disc pallor, color vision deficits, and centrocecal scotoma of variable density that has material basis in heterozygous mutation in the OPA1 gene on chromosome 3q29.
Identifier: DOID:0111441
Synonyms: AUTOSOMAL DOMINANT OPTIC ATROPHY CLASSIC FORM; autosomal dominant optic atrophy Kjer type; dominant optic atrophies; Dominant Optic Atrophy; hereditary optic atrophy, autosomal dominant; hereditary optic atrophy, dominant
Parent terms: is a autosomal dominant disease; is a mitochondrial metabolism disease; is a Hereditary Optic Atrophies
